ZNF605 (zinc finger protein 605)
Homo sapiens, ChEA3 tissue library, urinary

Content: genes co-expressed with the factor in samples of this tissue

Co-expressed genes (300):
ZNF345, ZNF765, ZNF785, CROCCP3, ZNF549, ZNF546, ZNF268, BMS1P1, ZNF470, SMIM8, ZNF154, CTD-2554C21.2, C2orf92, ZNF891, ZFP14, CA5B, PIGL, ZNF790, DET1, RRN3P1, ZNF568, TIMM23B, ZNF26, SBF2, GPATCH2L,
SLC35A3, ZNF793, SCAI, GUSBP2, DNAL1, CSPG4P12, ZNF548, USP8, ATP6AP1L, ZNF583, WHAMMP3, DMAC2L, FRRS1L, ZNF555, ZNF19, ZNF506, SCIMP, ZNF844, USP49, CTD-2026D20.3, ZNF814, ZNF273, ZNF429, RP11-226E21.4, ZNF490,
ZNF383, ZNF570, TMEM236, TPTE2P2, ZNF529, TRIM52, POLR1HASP, MPV17L, ZNF8, EFCAB11, DTWD1, ZNF829, MAPKAPK5, FER1L5, ZNF677, ZNF264, ZNF283, SEPTIN7P2, ZC3H6, ZNF788P, ZNF397, SMG1P7, ZNF674, RP11-849H4.2, SUGT1,
ZNF813, GTF2IP7, DLEU1, C12orf76, RP3-449O17.1, RPAIN, LRCH3, CHST6, SUZ12P1, FAM227A, GOLGA8R, MTO1, RSU1P2, BCLAF3, ZNF774, TMEM191C, RP11-111M22.2, ZNF611, CATSPERB, ZNF726, OPRD1, STXBP4, SMIM31, ZNF426, CARD14,
ARL17B, ZNF780B, ZC3H12B, RSKR, SLC26A8, IFT38, TPH1, RP11-52B19.10, LRRC37BP1, ZNF431, KCNB1, CHFR, DCDC1, CEP43, FAM221A, SLC25A45, NAIP, ZNF567, ZNF286B, ZNF329, AC025335.1, AP4S1, FAM186A, CNKSR3, TMEM266,
ZNF347, SCAND2P, LILRA5, ORC4, ZNF519, ZNF37BP, SRGAP1, PAAF1, RAD9B, GPR37L1, HMGN2P46, L3MBTL1, XPNPEP3, RP11-680E19.1, PKD2L2, GTF2IRD2, SLC25A16, ZNF225, PDE11A, TAS2R4, ZNF566, ZNF20, FAM153B, SVOP, ZNF660,
VPS53, ZNF708, ZNF675, ZNF578, TPTEP1, ZNF544, GK5, P2RX7, VDAC1P8, MLANA, KRABD4, SLC60A2, GPR82, FAM74A4, SSTR2, ZNF969P, RP11-551L14.4, RP11-33B1.1, HELB, LRIG2, NPIPB4, ZNF417, HNRNPA1P54, LRRD1, CEP41,
GPALPP1, PXMP4, CATSPER2, AC156455.2, DNAAF1, ZBTB8B, UBE2Q2P1, RP11-586D19.1, LRRC49, HERC2P9, MCPH1, PROX2, RSPH10B, N4BP2L2, TMEM67, SIGLEC10, OR7D2, CDKL5, WTIP, AC074141.3, XKR4, PIK3C3, ZNF382, ZNF37A, RP1-283E3.4,
C3orf62, ZNF587, CFLAR, RP11-252A24.2, ZNF665, ZNF606, NCBP3, GTF2IP12, SAG, SFT2D2, PIAS2, CD33, TMEM161B, ERCC4, RP11-1023L17.1, ZNF761, SPPL2A, LILRA2, ZNF714, SLC71A3P, A1BG, EP400P1, ZNF562, CFAP107, CASP16P,
AGO3, AGBL2, XKR5, LRRC37B, POLK, SRARP, TCTN2, RP11-307A17.2, BMPR1A, GOSR1, ZNF320, LLNLF-187D8.1, C5AR2, ZNF99, PCDHA9, ZNF169, ZNF557, WHAMMP2, KIR3DX1, KRT42P, PUS7L, VENTX, ZNF493, ABRAXAS1, ZNF559,
ZNF100, RP11-308D16.2, RP11-58E21.1, RP11-646I6.3, CTCFL, C2orf81, ZNF234, ATCAY, RPS6KA5, ABI2, ZKSCAN3, ARHGAP28, ZNF564, KIAA2012, NKAP, ZNF250, THAP6, GTPBP10, RP11-286N22.8, AC005154.7, ZNF141, ZNF835, HYCC2, FTO, NKTR,
ZBTB25, ZNF70, MRPS31P5, BCAS4, NPHP3, CICP27, ZNF430, CCDC200, ATG14, RP11-10O17.1, DUSP19, ACSL6, SLC27A5, HSD17B13, ZFP82, HINFP, PIGB, RAD51D, SLC9A7, SV2C, PCDHGA6, AVL9, RBM48, ZNF280D, F2RL3
